dihydrolipoyllysine-residue succinyltransferase activity
Mus musculus, Gene Ontology annotations

Catalysis of the reaction: N(6)-[(R)-dihydrolipoyl]-L-lysyl-[2-oxoglutarate dehydrogenase complex component E2] + succinyl-CoA = N(6)-[(R)-S(8)-succinyldihydrolipoyl]-L-lysyl-[2-oxoglutarate dehydrogenase complex component E2] + CoA.

Identifier: GO:0004149
Synonyms: dihydrolipoamide S-succinyltransferase activity
Parent terms: is a S-succinyltransferase activity; is a catalytic activity, acting on a protein
Aspect: molecular function
Evidence codes: IBA biological aspect of ancestor; IEA electronic annotation; ISO sequence orthology; ISS sequence or structural similarity

Genes annotated directly (1):
- Dlst (dihydrolipoamide S-succinyltransferase): enables, IEA; ISS; IBA; ISO; 1 more
